# ruffle membrane (GO:0032587)

Organism: Homo sapiens
Source: miEAA, GO Annotations indirect mature

microRNAs (1010):
hsa-let-7a-2-3p, hsa-let-7a-5p, hsa-let-7b-5p, hsa-let-7c-3p, hsa-let-7c-5p, hsa-let-7d-5p, hsa-let-7e-3p, hsa-let-7e-5p, hsa-let-7f-5p, hsa-let-7g-3p, hsa-let-7g-5p, hsa-let-7i-5p, hsa-miR-1-3p, hsa-miR-1-5p, hsa-miR-100-3p, hsa-miR-100-5p, hsa-miR-101-3p, hsa-miR-101-5p, hsa-miR-103a-2-5p, hsa-miR-103a-3p, hsa-miR-106a-5p, hsa-miR-106b-3p, hsa-miR-106b-5p, hsa-miR-107, hsa-miR-10a-5p,
hsa-miR-10b-5p, hsa-miR-1178-5p, hsa-miR-1179, hsa-miR-1183, hsa-miR-1185-5p, hsa-miR-1200, hsa-miR-1205, hsa-miR-1206, hsa-miR-1207-5p, hsa-miR-122-5p, hsa-miR-1224-3p, hsa-miR-1224-5p, hsa-miR-1226-3p, hsa-miR-1226-5p, hsa-miR-1228-3p, hsa-miR-1229-3p, hsa-miR-124-3p, hsa-miR-124-5p, hsa-miR-1247-3p, hsa-miR-1249-3p, hsa-miR-1249-5p, hsa-miR-1250-3p, hsa-miR-1252-3p, hsa-miR-1252-5p, hsa-miR-1258,
hsa-miR-125a-3p, hsa-miR-125a-5p, hsa-miR-125b-2-3p, hsa-miR-125b-5p, hsa-miR-126-3p, hsa-miR-1260b, hsa-miR-1266-3p, hsa-miR-1266-5p, hsa-miR-1271-5p, hsa-miR-1273h-5p, hsa-miR-1276, hsa-miR-1278, hsa-miR-128-3p, hsa-miR-1283, hsa-miR-1285-3p, hsa-miR-1288-5p, hsa-miR-129-5p, hsa-miR-1291, hsa-miR-1292-3p, hsa-miR-1293, hsa-miR-1294, hsa-miR-1295b-5p, hsa-miR-1296-5p, hsa-miR-1297, hsa-miR-1298-3p,
hsa-miR-1298-5p, hsa-miR-1303, hsa-miR-1304-3p, hsa-miR-130a-3p, hsa-miR-130a-5p, hsa-miR-130b-3p, hsa-miR-130b-5p, hsa-miR-132-3p, hsa-miR-1321, hsa-miR-1323, hsa-miR-133a-3p, hsa-miR-133a-5p, hsa-miR-133b, hsa-miR-134-5p, hsa-miR-1343-5p, hsa-miR-135a-5p, hsa-miR-135b-5p, hsa-miR-136-5p, hsa-miR-137-3p, hsa-miR-139-5p, hsa-miR-140-3p, hsa-miR-142-3p, hsa-miR-142-5p, hsa-miR-143-3p, hsa-miR-143-5p,
hsa-miR-144-3p, hsa-miR-145-3p, hsa-miR-145-5p, hsa-miR-146a-3p, hsa-miR-146a-5p, hsa-miR-146b-3p, hsa-miR-146b-5p, hsa-miR-148a-3p, hsa-miR-148a-5p, hsa-miR-148b-3p, hsa-miR-149-3p, hsa-miR-149-5p, hsa-miR-150-5p, hsa-miR-151a-5p, hsa-miR-151b, hsa-miR-152-3p, hsa-miR-152-5p, hsa-miR-153-5p, hsa-miR-155-3p, hsa-miR-155-5p, hsa-miR-15a-5p, hsa-miR-15b-5p, hsa-miR-16-1-3p, hsa-miR-16-5p, hsa-miR-17-3p,
hsa-miR-17-5p, hsa-miR-181a-2-3p, hsa-miR-181a-5p, hsa-miR-181b-2-3p, hsa-miR-181b-3p, hsa-miR-181b-5p, hsa-miR-181c-3p, hsa-miR-181c-5p, hsa-miR-181d-5p, hsa-miR-182-3p, hsa-miR-182-5p, hsa-miR-1827, hsa-miR-183-3p, hsa-miR-183-5p, hsa-miR-184, hsa-miR-185-5p, hsa-miR-186-3p, hsa-miR-186-5p, hsa-miR-188-5p, hsa-miR-18a-3p, hsa-miR-18a-5p, hsa-miR-18b-5p, hsa-miR-1908-5p, hsa-miR-1909-3p, hsa-miR-1909-5p,
hsa-miR-190a-3p, hsa-miR-191-5p, hsa-miR-1910-3p, hsa-miR-1910-5p, hsa-miR-1912-3p, hsa-miR-1913, hsa-miR-1914-3p, hsa-miR-1915-3p, hsa-miR-192-5p, hsa-miR-193b-3p, hsa-miR-194-3p, hsa-miR-194-5p, hsa-miR-195-5p, hsa-miR-196a-3p, hsa-miR-196a-5p, hsa-miR-196b-3p, hsa-miR-197-3p, hsa-miR-1976, hsa-miR-198, hsa-miR-19a-3p, hsa-miR-19b-3p, hsa-miR-200a-3p, hsa-miR-200b-3p, hsa-miR-200c-3p, hsa-miR-202-3p,
hsa-miR-203a-3p, hsa-miR-203b-3p, hsa-miR-204-5p, hsa-miR-205-5p, hsa-miR-206, hsa-miR-20a-5p, hsa-miR-20b-5p, hsa-miR-21-5p, hsa-miR-210-3p, hsa-miR-211-5p, hsa-miR-2110, hsa-miR-2114-3p, hsa-miR-2114-5p, hsa-miR-2115-3p, hsa-miR-2116-3p, hsa-miR-212-5p, hsa-miR-214-3p, hsa-miR-215-5p, hsa-miR-216a-5p, hsa-miR-216b-3p, hsa-miR-217-5p, hsa-miR-218-5p, hsa-miR-219a-2-3p, hsa-miR-219a-5p, hsa-miR-219b-3p,
hsa-miR-22-3p, hsa-miR-221-3p, hsa-miR-221-5p, hsa-miR-222-3p, hsa-miR-222-5p, hsa-miR-223-3p, hsa-miR-224-5p, hsa-miR-2276-3p, hsa-miR-2278, hsa-miR-2355-5p, hsa-miR-23a-3p, hsa-miR-23b-3p, hsa-miR-23c, hsa-miR-24-3p, hsa-miR-2467-3p, hsa-miR-25-3p, hsa-miR-2681-5p, hsa-miR-26a-5p, hsa-miR-26b-5p, hsa-miR-27a-3p, hsa-miR-27a-5p, hsa-miR-27b-3p, hsa-miR-2861, hsa-miR-296-3p, hsa-miR-296-5p,
hsa-miR-298, hsa-miR-29a-3p, hsa-miR-29b-2-5p, hsa-miR-29b-3p, hsa-miR-29c-3p, hsa-miR-300, hsa-miR-301a-3p, hsa-miR-301b-3p, hsa-miR-302a-3p, hsa-miR-302b-3p, hsa-miR-302b-5p, hsa-miR-302c-3p, hsa-miR-302c-5p, hsa-miR-302d-3p, hsa-miR-302d-5p, hsa-miR-302e, hsa-miR-302f, hsa-miR-3064-3p, hsa-miR-3064-5p, hsa-miR-3065-3p, hsa-miR-3065-5p, hsa-miR-3074-3p, hsa-miR-3074-5p, hsa-miR-30a-3p, hsa-miR-30a-5p,
hsa-miR-30b-3p, hsa-miR-30b-5p, hsa-miR-30c-1-3p, hsa-miR-30c-2-3p, hsa-miR-30c-5p, hsa-miR-30d-3p, hsa-miR-30d-5p, hsa-miR-30e-3p, hsa-miR-30e-5p, hsa-miR-31-5p, hsa-miR-3121-3p, hsa-miR-3122, hsa-miR-3126-5p, hsa-miR-3130-5p, hsa-miR-3134, hsa-miR-3140-3p, hsa-miR-3140-5p, hsa-miR-3141, hsa-miR-3143, hsa-miR-3144-5p, hsa-miR-3148, hsa-miR-3150a-3p, hsa-miR-3150b-3p, hsa-miR-3151-3p, hsa-miR-3155a,
hsa-miR-3155b, hsa-miR-3157-5p, hsa-miR-3158-5p, hsa-miR-3162-3p, hsa-miR-3163, hsa-miR-3165, hsa-miR-3173-5p, hsa-miR-3174, hsa-miR-3175, hsa-miR-3179, hsa-miR-3180-5p, hsa-miR-3184-5p, hsa-miR-3185, hsa-miR-3187-3p, hsa-miR-3187-5p, hsa-miR-3190-3p, hsa-miR-3191-3p, hsa-miR-3192-3p, hsa-miR-3192-5p, hsa-miR-3194-5p, hsa-miR-32-3p, hsa-miR-32-5p, hsa-miR-3202, hsa-miR-320a-3p, hsa-miR-323a-5p,
hsa-miR-324-3p, hsa-miR-324-5p, hsa-miR-326, hsa-miR-328-3p, hsa-miR-329-3p, hsa-miR-330-5p, hsa-miR-331-3p, hsa-miR-335-3p, hsa-miR-335-5p, hsa-miR-338-3p, hsa-miR-339-5p, hsa-miR-340-3p, hsa-miR-340-5p, hsa-miR-342-3p, hsa-miR-342-5p, hsa-miR-346, hsa-miR-34a-5p, hsa-miR-34c-5p, hsa-miR-3529-3p, hsa-miR-3529-5p, hsa-miR-3605-5p, hsa-miR-3606-3p, hsa-miR-3609, hsa-miR-361-3p, hsa-miR-361-5p,
hsa-miR-3612, hsa-miR-3616-5p, hsa-miR-3617-5p, hsa-miR-362-3p, hsa-miR-3622b-5p, hsa-miR-363-3p, hsa-miR-363-5p, hsa-miR-3650, hsa-miR-3652, hsa-miR-365a-3p, hsa-miR-365b-3p, hsa-miR-3664-3p, hsa-miR-3665, hsa-miR-3666, hsa-miR-3667-3p, hsa-miR-367-3p, hsa-miR-3671, hsa-miR-3672, hsa-miR-3674, hsa-miR-3675-3p, hsa-miR-3677-5p, hsa-miR-3678-5p, hsa-miR-3679-5p, hsa-miR-3680-3p, hsa-miR-3681-5p,
hsa-miR-3685, hsa-miR-3686, hsa-miR-3689a-3p, hsa-miR-3689b-3p, hsa-miR-3689c, hsa-miR-369-3p, hsa-miR-3691-3p, hsa-miR-371a-5p, hsa-miR-371b-5p, hsa-miR-372-3p, hsa-miR-372-5p, hsa-miR-373-3p, hsa-miR-373-5p, hsa-miR-374a-3p, hsa-miR-374a-5p, hsa-miR-374b-3p, hsa-miR-374b-5p, hsa-miR-374c-5p, hsa-miR-375-3p, hsa-miR-376a-5p, hsa-miR-377-3p, hsa-miR-377-5p, hsa-miR-378a-5p, hsa-miR-379-5p, hsa-miR-381-3p,
hsa-miR-382-3p, hsa-miR-383-3p, hsa-miR-383-5p, hsa-miR-384, hsa-miR-3910, hsa-miR-3913-3p, hsa-miR-3913-5p, hsa-miR-3915, hsa-miR-3922-5p, hsa-miR-3923, hsa-miR-3925-3p, hsa-miR-3928-3p, hsa-miR-3929, hsa-miR-3934-5p, hsa-miR-3936, hsa-miR-3940-5p, hsa-miR-3941, hsa-miR-3960, hsa-miR-3973, hsa-miR-3976, hsa-miR-3977, hsa-miR-411-5p, hsa-miR-412-3p, hsa-miR-421, hsa-miR-423-3p,
hsa-miR-423-5p, hsa-miR-424-5p, hsa-miR-425-3p, hsa-miR-4257, hsa-miR-4258, hsa-miR-4260, hsa-miR-4261, hsa-miR-4262, hsa-miR-4267, hsa-miR-4268, hsa-miR-4272, hsa-miR-4279, hsa-miR-4280, hsa-miR-4282, hsa-miR-4284, hsa-miR-429, hsa-miR-4292, hsa-miR-4293, hsa-miR-4295, hsa-miR-4308, hsa-miR-4310, hsa-miR-4311, hsa-miR-4324, hsa-miR-4325, hsa-miR-4328,
hsa-miR-433-3p, hsa-miR-4418, hsa-miR-4420, hsa-miR-4421, hsa-miR-4423-5p, hsa-miR-4427, hsa-miR-4428, hsa-miR-4430, hsa-miR-4433a-3p, hsa-miR-4435, hsa-miR-4436b-3p, hsa-miR-4438, hsa-miR-4441, hsa-miR-4446-5p, hsa-miR-4448, hsa-miR-4450, hsa-miR-4451, hsa-miR-4452, hsa-miR-4455, hsa-miR-4457, hsa-miR-4458, hsa-miR-4465, hsa-miR-4467, hsa-miR-4470, hsa-miR-4475,
hsa-miR-4476, hsa-miR-4477a, hsa-miR-4478, hsa-miR-448, hsa-miR-4480, hsa-miR-4482-3p, hsa-miR-4482-5p, hsa-miR-4483, hsa-miR-4493, hsa-miR-4496, hsa-miR-449a, hsa-miR-449b-5p, hsa-miR-4500, hsa-miR-4505, hsa-miR-4507, hsa-miR-450a-1-3p, hsa-miR-450a-2-3p, hsa-miR-450b-5p, hsa-miR-4510, hsa-miR-4517, hsa-miR-4518, hsa-miR-4521, hsa-miR-4524a-5p, hsa-miR-4524b-5p, hsa-miR-4530,
hsa-miR-4533, hsa-miR-4534, hsa-miR-454-3p, hsa-miR-454-5p, hsa-miR-455-3p, hsa-miR-4632-5p, hsa-miR-4635, hsa-miR-4639-3p, hsa-miR-4641, hsa-miR-4643, hsa-miR-4649-3p, hsa-miR-4650-3p, hsa-miR-4651, hsa-miR-4652-5p, hsa-miR-4659a-3p, hsa-miR-4659a-5p, hsa-miR-4659b-3p, hsa-miR-4659b-5p, hsa-miR-4662a-5p, hsa-miR-4664-5p, hsa-miR-4667-3p, hsa-miR-4667-5p, hsa-miR-4668-5p, hsa-miR-4671-3p, hsa-miR-4671-5p,
hsa-miR-4676-5p, hsa-miR-4678, hsa-miR-4680-3p, hsa-miR-4680-5p, hsa-miR-4684-5p, hsa-miR-4685-5p, hsa-miR-4689, hsa-miR-4691-5p, hsa-miR-4693-3p, hsa-miR-4695-5p, hsa-miR-4697-3p, hsa-miR-4699-3p, hsa-miR-4700-3p, hsa-miR-4700-5p, hsa-miR-4701-5p, hsa-miR-4703-3p, hsa-miR-4705, hsa-miR-4706, hsa-miR-4707-3p, hsa-miR-4708-3p, hsa-miR-4708-5p, hsa-miR-4710, hsa-miR-4711-3p, hsa-miR-4716-3p, hsa-miR-4717-3p,
hsa-miR-4718, hsa-miR-4719, hsa-miR-4720-3p, hsa-miR-4720-5p, hsa-miR-4722-3p, hsa-miR-4722-5p, hsa-miR-4723-5p, hsa-miR-4724-3p, hsa-miR-4726-3p, hsa-miR-4728-5p, hsa-miR-4731-3p, hsa-miR-4731-5p, hsa-miR-4733-3p, hsa-miR-4734, hsa-miR-4735-3p, hsa-miR-4736, hsa-miR-4739, hsa-miR-4740-3p, hsa-miR-4749-5p, hsa-miR-4751, hsa-miR-4753-5p, hsa-miR-4755-3p, hsa-miR-4755-5p, hsa-miR-4756-5p, hsa-miR-4759,
hsa-miR-4760-5p, hsa-miR-4762-3p, hsa-miR-4763-3p, hsa-miR-4766-5p, hsa-miR-4768-3p, hsa-miR-4770, hsa-miR-4772-3p, hsa-miR-4775, hsa-miR-4776-3p, hsa-miR-4778-3p, hsa-miR-4779, hsa-miR-4783-5p, hsa-miR-4784, hsa-miR-4786-5p, hsa-miR-4787-5p, hsa-miR-4794, hsa-miR-4795-5p, hsa-miR-4796-3p, hsa-miR-4799-3p, hsa-miR-4801, hsa-miR-4802-3p, hsa-miR-483-3p, hsa-miR-484, hsa-miR-485-5p, hsa-miR-486-3p,
hsa-miR-488-3p, hsa-miR-489-3p, hsa-miR-491-3p, hsa-miR-491-5p, hsa-miR-493-5p, hsa-miR-494-3p, hsa-miR-495-3p, hsa-miR-497-5p, hsa-miR-498-5p, hsa-miR-5001-3p, hsa-miR-5004-5p, hsa-miR-5006-3p, hsa-miR-501-5p, hsa-miR-5011-5p, hsa-miR-503-5p, hsa-miR-504-3p, hsa-miR-504-5p, hsa-miR-505-3p, hsa-miR-507, hsa-miR-508-5p, hsa-miR-5087, hsa-miR-5089-5p, hsa-miR-509-3-5p, hsa-miR-509-5p, hsa-miR-510-3p,
hsa-miR-510-5p, hsa-miR-5100, hsa-miR-511-3p, hsa-miR-511-5p, hsa-miR-512-3p, hsa-miR-512-5p, hsa-miR-513a-3p, hsa-miR-513a-5p, hsa-miR-513b-5p, hsa-miR-513c-3p, hsa-miR-513c-5p, hsa-miR-514a-3p, hsa-miR-514b-3p, hsa-miR-514b-5p, hsa-miR-515-5p, hsa-miR-516b-5p, hsa-miR-5186, hsa-miR-5187-3p, hsa-miR-5189-5p, hsa-miR-518a-5p, hsa-miR-518c-5p, hsa-miR-5191, hsa-miR-5194, hsa-miR-5195-3p, hsa-miR-5197-3p,
hsa-miR-5197-5p, hsa-miR-519a-3p, hsa-miR-519b-3p, hsa-miR-519c-3p, hsa-miR-519d-3p, hsa-miR-519d-5p, hsa-miR-519e-5p, hsa-miR-520a-3p, hsa-miR-520a-5p, hsa-miR-520b-3p, hsa-miR-520c-3p, hsa-miR-520d-3p, hsa-miR-520d-5p, hsa-miR-520e-3p, hsa-miR-520f-3p, hsa-miR-520g-3p, hsa-miR-520h, hsa-miR-524-5p, hsa-miR-525-5p, hsa-miR-526b-3p, hsa-miR-527, hsa-miR-542-3p, hsa-miR-542-5p, hsa-miR-543, hsa-miR-544a,
hsa-miR-544b, hsa-miR-545-3p, hsa-miR-548aa, hsa-miR-548ae-3p, hsa-miR-548ag, hsa-miR-548ah-3p, hsa-miR-548ah-5p, hsa-miR-548ai, hsa-miR-548aj-3p, hsa-miR-548am-3p, hsa-miR-548ap-3p, hsa-miR-548aq-3p, hsa-miR-548at-5p, hsa-miR-548av-5p, hsa-miR-548aw, hsa-miR-548az-5p, hsa-miR-548ba, hsa-miR-548c-3p, hsa-miR-548e-5p, hsa-miR-548j-3p, hsa-miR-548k, hsa-miR-548m, hsa-miR-548n, hsa-miR-548o-3p, hsa-miR-548s,
hsa-miR-548t-3p, hsa-miR-548t-5p, hsa-miR-548x-3p, hsa-miR-552-5p, hsa-miR-556-3p, hsa-miR-557, hsa-miR-5571-5p, hsa-miR-5572, hsa-miR-5580-5p, hsa-miR-5585-5p, hsa-miR-5586-3p, hsa-miR-5586-5p, hsa-miR-5587-5p, hsa-miR-5588-5p, hsa-miR-5589-3p, hsa-miR-5589-5p, hsa-miR-5590-3p, hsa-miR-5590-5p, hsa-miR-561-3p, hsa-miR-562, hsa-miR-5680, hsa-miR-5681a, hsa-miR-5683, hsa-miR-5688, hsa-miR-5690,
hsa-miR-5692a, hsa-miR-5692b, hsa-miR-5692c, hsa-miR-5693, hsa-miR-5694, hsa-miR-5695, hsa-miR-5696, hsa-miR-5697, hsa-miR-5698, hsa-miR-5699-3p, hsa-miR-570-3p, hsa-miR-570-5p, hsa-miR-5700, hsa-miR-573, hsa-miR-574-3p, hsa-miR-575, hsa-miR-576-3p, hsa-miR-576-5p, hsa-miR-577, hsa-miR-578, hsa-miR-5787, hsa-miR-579-3p, hsa-miR-582-5p, hsa-miR-583, hsa-miR-586,
hsa-miR-588, hsa-miR-589-3p, hsa-miR-590-3p, hsa-miR-592, hsa-miR-593-3p, hsa-miR-597-3p, hsa-miR-603, hsa-miR-604, hsa-miR-605-3p, hsa-miR-606, hsa-miR-6069, hsa-miR-6071, hsa-miR-6073, hsa-miR-6077, hsa-miR-6079, hsa-miR-608, hsa-miR-6086, hsa-miR-6088, hsa-miR-6089, hsa-miR-609, hsa-miR-610, hsa-miR-612, hsa-miR-6124, hsa-miR-6126, hsa-miR-6127,
hsa-miR-6129, hsa-miR-6130, hsa-miR-6132, hsa-miR-6133, hsa-miR-615-3p, hsa-miR-616-5p, hsa-miR-619-5p, hsa-miR-623, hsa-miR-624-3p, hsa-miR-630, hsa-miR-633, hsa-miR-634, hsa-miR-637, hsa-miR-640, hsa-miR-641, hsa-miR-646, hsa-miR-647, hsa-miR-649, hsa-miR-6499-3p, hsa-miR-650, hsa-miR-6501-5p, hsa-miR-6504-3p, hsa-miR-6504-5p, hsa-miR-6506-5p, hsa-miR-6507-3p,
hsa-miR-651-3p, hsa-miR-6510-5p, hsa-miR-6511a-5p, hsa-miR-6512-3p, hsa-miR-6513-3p, hsa-miR-6513-5p, hsa-miR-6516-5p, hsa-miR-652-3p, hsa-miR-655-3p, hsa-miR-655-5p, hsa-miR-656-3p, hsa-miR-661, hsa-miR-663a, hsa-miR-664a-5p, hsa-miR-664b-3p, hsa-miR-665, hsa-miR-670-3p, hsa-miR-671-3p, hsa-miR-671-5p, hsa-miR-6717-5p, hsa-miR-6719-3p, hsa-miR-6720-5p, hsa-miR-6721-5p, hsa-miR-6722-3p, hsa-miR-6722-5p,
hsa-miR-6726-3p, hsa-miR-6727-3p, hsa-miR-6730-5p, hsa-miR-6731-3p, hsa-miR-6731-5p, hsa-miR-6732-3p, hsa-miR-6732-5p, hsa-miR-6734-5p, hsa-miR-6735-5p, hsa-miR-6736-3p, hsa-miR-6737-5p, hsa-miR-6738-5p, hsa-miR-6740-5p, hsa-miR-6742-5p, hsa-miR-6745, hsa-miR-6746-5p, hsa-miR-6747-3p, hsa-miR-6747-5p, hsa-miR-6749-3p, hsa-miR-6752-3p, hsa-miR-6752-5p, hsa-miR-6753-5p, hsa-miR-6754-3p, hsa-miR-6756-5p, hsa-miR-6758-5p,
hsa-miR-6761-3p, hsa-miR-6762-3p, hsa-miR-6763-5p, hsa-miR-6764-5p, hsa-miR-6766-5p, hsa-miR-6768-3p, hsa-miR-6770-5p, hsa-miR-6771-3p, hsa-miR-6771-5p, hsa-miR-6772-3p, hsa-miR-6775-3p, hsa-miR-6777-3p, hsa-miR-6777-5p, hsa-miR-6778-3p, hsa-miR-6779-5p, hsa-miR-6780a-5p, hsa-miR-6782-5p, hsa-miR-6785-5p, hsa-miR-6787-3p, hsa-miR-6787-5p, hsa-miR-6788-5p, hsa-miR-6790-3p, hsa-miR-6791-3p, hsa-miR-6791-5p, hsa-miR-6792-3p,
hsa-miR-6794-5p, hsa-miR-6795-3p, hsa-miR-6796-3p, hsa-miR-6797-5p, hsa-miR-6799-3p, hsa-miR-6799-5p, hsa-miR-6800-3p, hsa-miR-6807-3p, hsa-miR-6807-5p, hsa-miR-6808-5p, hsa-miR-6809-5p, hsa-miR-6810-5p, hsa-miR-6812-5p, hsa-miR-6818-3p, hsa-miR-6819-3p, hsa-miR-6819-5p, hsa-miR-6821-3p, hsa-miR-6823-3p, hsa-miR-6823-5p, hsa-miR-6825-3p, hsa-miR-6825-5p, hsa-miR-6826-3p, hsa-miR-6827-5p, hsa-miR-6828-3p, hsa-miR-6828-5p,
hsa-miR-6829-3p, hsa-miR-6830-3p, hsa-miR-6831-3p, hsa-miR-6832-3p, hsa-miR-6832-5p, hsa-miR-6834-5p, hsa-miR-6836-3p, hsa-miR-6836-5p, hsa-miR-6837-5p, hsa-miR-6838-5p, hsa-miR-6839-3p, hsa-miR-6840-3p, hsa-miR-6842-3p, hsa-miR-6842-5p, hsa-miR-6843-3p, hsa-miR-6844, hsa-miR-6845-3p, hsa-miR-6846-3p, hsa-miR-6847-5p, hsa-miR-6848-3p, hsa-miR-6849-3p, hsa-miR-6849-5p, hsa-miR-6851-3p, hsa-miR-6853-3p, hsa-miR-6856-5p,
hsa-miR-6857-5p, hsa-miR-6858-3p, hsa-miR-6858-5p, hsa-miR-6860, hsa-miR-6861-3p, hsa-miR-6864-3p, hsa-miR-6866-3p, hsa-miR-6870-5p, hsa-miR-6875-3p, hsa-miR-6875-5p, hsa-miR-6876-5p, hsa-miR-6877-3p, hsa-miR-6878-5p, hsa-miR-6879-5p, hsa-miR-6880-5p, hsa-miR-6882-5p, hsa-miR-6883-3p, hsa-miR-6883-5p, hsa-miR-6884-5p, hsa-miR-6885-3p, hsa-miR-6886-3p, hsa-miR-6887-3p, hsa-miR-6888-5p, hsa-miR-6890-3p, hsa-miR-6890-5p,
hsa-miR-6893-5p, hsa-miR-6894-5p, hsa-miR-6895-3p, hsa-miR-7-1-3p, hsa-miR-7-2-3p, hsa-miR-7-5p, hsa-miR-708-5p, hsa-miR-7106-5p, hsa-miR-7110-5p, hsa-miR-7111-5p, hsa-miR-7113-5p, hsa-miR-7150, hsa-miR-7151-3p, hsa-miR-7152-5p, hsa-miR-7154-3p, hsa-miR-7154-5p, hsa-miR-7155-5p, hsa-miR-7157-5p, hsa-miR-7158-3p, hsa-miR-7159-3p, hsa-miR-7160-5p, hsa-miR-744-3p, hsa-miR-744-5p, hsa-miR-7515, hsa-miR-764,
hsa-miR-765, hsa-miR-766-3p, hsa-miR-766-5p, hsa-miR-769-3p, hsa-miR-769-5p, hsa-miR-7703, hsa-miR-7843-5p, hsa-miR-7845-5p, hsa-miR-7847-3p, hsa-miR-7849-3p, hsa-miR-7852-3p, hsa-miR-7976, hsa-miR-7977, hsa-miR-8053, hsa-miR-8054, hsa-miR-8060, hsa-miR-8061, hsa-miR-8062, hsa-miR-8063, hsa-miR-8064, hsa-miR-8065, hsa-miR-8071, hsa-miR-8072, hsa-miR-8073, hsa-miR-8075,
hsa-miR-8082, hsa-miR-8084, hsa-miR-8085, hsa-miR-8086, hsa-miR-8089, hsa-miR-8485, hsa-miR-873-5p, hsa-miR-874-3p, hsa-miR-874-5p, hsa-miR-875-5p, hsa-miR-877-3p, hsa-miR-877-5p, hsa-miR-885-5p, hsa-miR-887-5p, hsa-miR-891a-3p, hsa-miR-892a, hsa-miR-892c-5p, hsa-miR-9-3p, hsa-miR-9-5p, hsa-miR-92a-2-5p, hsa-miR-92a-3p, hsa-miR-92b-3p, hsa-miR-92b-5p, hsa-miR-93-3p, hsa-miR-93-5p,
hsa-miR-938, hsa-miR-939-3p, hsa-miR-939-5p, hsa-miR-940, hsa-miR-942-3p, hsa-miR-95-5p, hsa-miR-9500, hsa-miR-96-5p, hsa-miR-98-5p, hsa-miR-99b-5p
